Organism: Homo sapiens
Source: Probes & Drugs

Targets (6):
- PAK2 (p21 (RAC1) activated kinase 2): biochemical pActivity 6.01
- PAK5 (p21 (RAC1) activated kinase 5): inhibitor; biochemical pActivity 6.9
- PAK1 (p21 (RAC1) activated kinase 1): biochemical pActivity 5.54; cellular pActivity 5.65
- PAK6 (p21 (RAC1) activated kinase 6): inhibitor; biochemical pActivity 7.44
- PKN1 (protein kinase N1): biochemical pActivity 5.54
- PAK4 (p21 (RAC1) activated kinase 4): inhibitor; biochemical pActivity 8.32

Compound: GNE-2861
